Sotos syndrome
Homo sapiens, Enrichr library Rare Diseases AutoRIF Gene Lists

Set type: genes associated with a disease
Resource: https://amp.pharm.mssm.edu/geneshot/

Genes (125):
- H1-4 (H1.4 linker histone, cluster member)
- IGFALS (insulin like growth factor binding protein acid labile subunit)
- SETD2 (SET domain containing 2, histone lysine methyltransferase)
- NGF (nerve growth factor)
- PTER (phosphotriesterase related)
- NSD3 (nuclear receptor binding SET domain protein 3)
- EGF (epidermal growth factor)
- PGR (progesterone receptor)
- CHD8 (chromodomain helicase DNA binding protein 8)
- SLC16A1 (solute carrier family 16 member 1)
- FGF4 (fibroblast growth factor 4)
- FMR1 (fragile X messenger ribonucleoprotein 1)
- FLT1 (fms related receptor tyrosine kinase 1)
- KCNJ11 (potassium inwardly rectifying channel subfamily J member 11)
- MARCO (macrophage receptor with collagenous structure)
- DNMT3L (DNA methyltransferase 3 like)
- C3 (complement C3)
- ZNF827 (zinc finger protein 827)
- GPC3 (glypican 3)
- UBC (ubiquitin C)
- SLC34A1 (solute carrier family 34 member 1)
- PTEN (phosphatase and tensin homolog)
- ASXL1 (ASXL transcriptional regulator 1)
- PKD2 (polycystin 2, transient receptor potential cation channel)
- SSTR4 (somatostatin receptor 4)
- CHAT (choline O-acetyltransferase)
- FGFR4 (fibroblast growth factor receptor 4)
- BAX (BCL2 associated X, apoptosis regulator)
- GPI (glucose-6-phosphate isomerase)
- CBL (Cbl proto-oncogene)
- CTNS (cystinosin, lysosomal cystine transporter)
- PRKCA (protein kinase C alpha)
- DNMT3A (DNA methyltransferase 3 alpha)
- NUP98 (nucleoporin 98 and 96 precursor)
- PREP (prolyl endopeptidase)
- EHMT1 (euchromatic histone lysine methyltransferase 1)
- NSD2 (nuclear receptor binding SET domain protein 2)
- SRI (sorcin)
- IGF1 (insulin like growth factor 1)
- NKX2-1 (NK2 homeobox 1)
- NFIX (nuclear factor I X)
- CACNA1A (calcium voltage-gated channel subunit alpha1 A)
- GHR (growth hormone receptor)
- B4GALT7 (beta-1,4-galactosyltransferase 7)
- BMP4 (bone morphogenetic protein 4)
- CYP19A1 (cytochrome P450 family 19 subfamily A member 1)
- TSC2 (TSC complex subunit 2)
- STAT5B (signal transducer and activator of transcription 5B)
- IL1RAPL2 (interleukin 1 receptor accessory protein like 2)
- MSX2 (msh homeobox 2)
- MECP2 (methyl-CpG binding protein 2)
- GALE (UDP-galactose-4-epimerase)
- CDKN2A (cyclin dependent kinase inhibitor 2A)
- EP300 (EP300 lysine acetyltransferase)
- STAR (steroidogenic acute regulatory protein)
- DNMT3B (DNA methyltransferase 3 beta)
- FGF13 (fibroblast growth factor 13)
- FGF23 (fibroblast growth factor 23)
- HNF4A (hepatocyte nuclear factor 4 alpha)
- RASIP1 (Ras interacting protein 1)
- HADH (hydroxyacyl-CoA dehydrogenase)
- FGF21 (fibroblast growth factor 21)
- GPR101 (G protein-coupled receptor 101)
- NIPBL (NIPBL cohesin loading factor)
- FGF2 (fibroblast growth factor 2)
- STK11 (serine/threonine kinase 11)
- FLT4 (fms related receptor tyrosine kinase 4)
- PTPN11 (protein tyrosine phosphatase non-receptor type 11)
- AIP (AHR interacting HSP90 co-chaperone)
- KCNJ12 (potassium inwardly rectifying channel subfamily J member 12)
- DPH1 (diphthamide biosynthesis 1)
- CREBBP (CREB binding lysine acetyltransferase)
- KCNQ1 (potassium voltage-gated channel subfamily Q member 1)
- ASL (argininosuccinate lyase)
- FGFR3 (fibroblast growth factor receptor 3)
- STS (steroid sulfatase)
- PLXDC2 (plexin domain containing 2)
- NRK (Nik related kinase)
- SHANK3 (SH3 and multiple ankyrin repeat domains 3)
- GNMT (glycine N-methyltransferase)
- RELA (RELA proto-oncogene, NF-kB subunit)
- NKX2-5 (NK2 homeobox 5)
- ARX (aristaless related homeobox)
- MARS1 (methionyl-tRNA synthetase 1)
- RNF135 (ring finger protein 135)
- GLUD1 (glutamate dehydrogenase 1)
- GIP (gastric inhibitory polypeptide)
- SHH (sonic hedgehog signaling molecule)
- RIOX2 (ribosomal oxygenase 2)
- POMC (proopiomelanocortin)
- ZFP36L1 (ZFP36 like 1 zinc finger CCCH-type)
- BOK (BCL2 family apoptosis regulator BOK)
- KIT (KIT proto-oncogene, receptor tyrosine kinase)
- EED (embryonic ectoderm development)
- TSC1 (TSC complex subunit 1)
- IGFBP3 (insulin like growth factor binding protein 3)
- LCT (lactase)
- NPAS3 (neuronal PAS domain protein 3)
- JAK2 (Janus kinase 2)
- KRAS (KRas proto-oncogene, GTPase)
- SCD (stearoyl-CoA desaturase)
- MEIS1 (Meis homeobox 1)
- NSD1 (nuclear receptor binding SET domain protein 1)
- PGD (phosphogluconate dehydrogenase)
- APC2 (APC regulator of Wnt signaling pathway 2)
- CD28 (CD28 molecule)
- KDR (kinase insert domain receptor)
- IGF1R (insulin like growth factor 1 receptor)
- CHD7 (chromodomain helicase DNA binding protein 7)
- MEN1 (menin 1)
- DNMT1 (DNA methyltransferase 1)
- EZH2 (enhancer of zeste 2 polycomb repressive complex 2 subunit)
- ABCC8 (ATP binding cassette subfamily C member 8)
- ATRX (ATRX chromatin remodeler)
- IDS (iduronate 2-sulfatase)
- PIP (prolactin induced protein)
- DRD1 (dopamine receptor D1)
- CPM (carboxypeptidase M)
- GCK (glucokinase)
- BAD (BCL2 associated agonist of cell death)
- DCHS1 (dachsous cadherin-related 1)
- FBN1 (fibrillin 1)
- ATR (ATR checkpoint kinase)
- BDNF (brain derived neurotrophic factor)
- FGD2 (FYVE, RhoGEF and PH domain containing 2)
